# monocarboxylic acid transport (GO:0015718)

Organism: Mus musculus
Source: miEAA, GO Annotations indirect mature

microRNAs (48):
mmu-miR-664-3p mmu-miR-30b-5p mmu-miR-466o-3p mmu-miR-466f-3p mmu-miR-466p-3p mmu-miR-5129-5p mmu-miR-466k mmu-miR-30d-5p mmu-miR-466a-3p mmu-miR-15a-5p mmu-miR-491-5p mmu-miR-511-3p mmu-miR-9-5p mmu-miR-297b-3p mmu-miR-26a-5p mmu-miR-3073a-3p mmu-miR-297a-5p mmu-miR-466a-5p mmu-miR-3065-5p mmu-miR-466b-3p mmu-miR-466e-3p mmu-miR-1298-5p mmu-miR-384-5p mmu-miR-466c-3p mmu-miR-340-5p
mmu-miR-30c-5p mmu-miR-466m-3p mmu-miR-129-5p mmu-miR-694 mmu-miR-1198-5p mmu-miR-466p-5p mmu-miR-1b-5p mmu-miR-466d-5p mmu-miR-1187 mmu-miR-1897-5p mmu-miR-433-3p mmu-miR-467g mmu-miR-654-3p mmu-miR-30e-5p mmu-miR-297c-5p mmu-miR-466i-5p mmu-miR-30a-5p mmu-miR-34b-5p mmu-miR-466l-5p mmu-miR-297b-5p mmu-miR-137-3p mmu-miR-466d-3p mmu-miR-466e-5p
